Organism: Xenopus laevis
Source: Gene Ontology annotations
Aspect: biological process
Evidence codes: ISS sequence or structural similarity

Genes annotated directly: acts upstream of or within, ISS (4):
- acta1.L (actin, alpha 1, skeletal muscle L homeolog)
- acta2.S (actin alpha 2, smooth muscle S homeolog)
- actc1.L (actin, alpha, cardiac muscle 1 L homeolog)
- MGC75582.L (MGC75582, possible similarity to act2 L homeolog)

GO term: mesenchyme migration
The process in which the population of cells that make up a mesenchyme undergo directed movement.
Identifier: GO:0090131
Parent terms: is a tissue migration; part of mesenchyme morphogenesis
